# resistance to chemicals: decreased (triaziquone)

Organism: Saccharomyces cerevisiae S288C
Source: Saccharomyces Genome Database phenotype annotations

Genes whose perturbation gives this phenotype (1):
- YAP1 (DNA-binding transcription factor YAP1): null, classical genetics PMID:1878996

Parent terms: is a resistance to chemicals: decreased
